# CORO1C

Organism: Homo sapiens
Source: miEAA, NPInter mature

microRNAs (55):
- hsa-miR-1-3p
- hsa-miR-105-3p
- hsa-miR-1264
- hsa-miR-1279
- hsa-miR-1283
- hsa-miR-1285-3p
- hsa-miR-1297
- hsa-miR-16-2-3p
- hsa-miR-186-3p
- hsa-miR-187-3p
- hsa-miR-1915-3p
- hsa-miR-195-3p
- hsa-miR-197-3p
- hsa-miR-1976
- hsa-miR-203a-3p
- hsa-miR-206
- hsa-miR-2110
- hsa-miR-2115-3p
- hsa-miR-2116-3p
- hsa-miR-2278
- hsa-miR-26a-2-3p
- hsa-miR-26b-3p
- hsa-miR-3065-3p
- hsa-miR-30e-3p
- hsa-miR-34a-3p
- hsa-miR-34c-3p
- hsa-miR-380-3p
- hsa-miR-383-5p
- hsa-miR-4290
- hsa-miR-4317
- hsa-miR-433-3p
- hsa-miR-4465
- hsa-miR-449a
- hsa-miR-449b-3p
- hsa-miR-493-5p
- hsa-miR-494-3p
- hsa-miR-495-3p
- hsa-miR-509-3-5p
- hsa-miR-509-3p
- hsa-miR-515-3p
- hsa-miR-519e-3p
- hsa-miR-552-3p
- hsa-miR-563
- hsa-miR-589-3p
- hsa-miR-612
- hsa-miR-613
- hsa-miR-616-3p
- hsa-miR-623
- hsa-miR-640
- hsa-miR-664a-3p
- hsa-miR-6835-3p
- hsa-miR-7-1-3p
- hsa-miR-7-2-3p
- hsa-miR-708-3p
- hsa-miR-942-5p
